TIGD1 (tigger transposable element derived 1)
Homo sapiens, ChEA3 tissue library, prostate

Content: genes co-expressed with the factor in samples of this tissue

Co-expressed genes (300):
B4GALNT2, POU5F2, ADAM32, NXNL2, ERVW-1, DDHD1, EFHC1, HLA-DQA1, NOPCHAP1, SPATA6L, ASPA, CCDC169, TEX9, CCDC122, FGF13, TPH2, ZNF493, KIAA0825, CTD-2554C21.2, TRAPPC3L, INTU, IGFL4, CAPS2, ZNF37BP, CLN5,
ZNF37A, LHFPL5, AC024560.3, ZNF333, ACSM2A, SLFN12L, PLEKHA5, TMC2, ZNF280D, RP11-226E21.4, DYNAP, RP11-453N18.1, MTRFR, DELEC1, INTS6, FRK, SHPRH, REL, KLRD1, CYP46A1, FBXO15, MBD5, RPAP2, RP11-749H20.3, EFCAB6,
CCDC125, ZSCAN30, ZDHHC15, AL023806.1, LRRN3, LCLAT1, CYB5R4, ZNF471, ALG11, TET2, ZNF670-ZNF695, ZNF26, CCDC30, OLA1P3, ZNF233, TCAF2, C4BPB, KYNU, NPAP1, FAM47E, ZNF519, PCDHA4, FSIP2, HELB, ATXN3,
ARHGAP15, AKR1B15, ABCA9, FAM241A, SHC4, ZNF224, KLF8, FCRL5, RP11-484L7.2, STK33, ALPK1, TBCK, CCDC144A, HTN1, GALR1, MYORG, N4BP2L2, GADL1, CFLAR, APOL4, HOOK3, XAF1, MIPOL1, SMAD2, PUS7L,
PDE6A, ITK, SMG1, PGBD2, PRDM5, ACOT11, ABCA6, ANKRD36, AC008072.1, CA5B, CEP43, CECR7, GOLGA2P5, RGPD5, RP11-455G16.1, INO80D, ZNF506, AP002962.1, KATNAL2, C12orf76, RP11-646I6.3, ZC3H11D, WTIP, NOTCH2NLA, FNTA,
TTC7B, ARID1B, ZNF562, CPN2, ZFP14, FER, KCNV1, ZNF814, EPPIN, TVP23C, BAZ2B, SLC14A2, MPV17L, CLASP2, FAM221A, INO80C, NKTR, PXYLP1, WDPCP, AGO3, LRRTM2, PHC3, CPLANE1, CCSER1, ZNF667,
POC1B, WHAMMP3, AC092881.1, MAGI2, AMN1, HTN3, EYS, ZNF470, ANKLE1, PRDM7, REV3L, GK5, CCDC171, GPR22, RP11-124L9.2, ZBTB20, AP000769.1, RP11-9J18.1, CTD-2311M21.2, KCNE4, SFT2D2, CC2D2A, RORA, LRP2BP, BCAS3,
ATP9B, PAPPA, EFCAB13, AC073333.1, MDM4, ADGB, PARP8, MYO9A, DNAJC10, ZNF621, ODF2L, BEST3, LPP, DPY19L3, CYB5R5, HTRA4, CATSPER2, ABCA5, THADA, MCM9, COA1, ZNF891, DNAH7, SERPINA10, SRD5A1,
UNC80, HLA-L, FAM228B, BBIP1, DPY19L2P2, KIAA1328, CCDC148, UBN2, ZNF585A, CACNB4, TMEM45A, NEDD4, ZNF439, ZNF587B, LCN15, LINC02898, ATP10B, CCDC144BP, PLA2R1, TAB3, ZNF445, KANSL1L, CDKL5, TTC34, ARL17B,
RABGAP1L, ZNF431, USP34, TAS2R30, RP11-437B10.1, ADGRE2, DIP2C-AS1, NPIPB4, RP11-307A17.2, LRCH3, SPEF2, TESPA1, C8orf34, PPIP5K2, CCDC66, WHAMMP2, TOGARAM2, ZNF347, ASTN2, CHP2, KIAA2012, KIR3DX1, CARINH, SLC27A5, CFL1P1,
TXLNGY, SZT2, ZNF529, SPTLC3, NHLRC2, ADH4, NFX1, ZNF549, AKAP19, ALG13, RP11-308D16.2, GCC2, UTS2B, TMEM182, FBXL2, RP11-10O17.1, ATAD2B, CENPC, UTRN, TMEM212, NPHP3, ELK4, MACROD2, RYR3, NIBAN3,
FAM9C, KPNA5, AC000367.1, ESRRG, RUFY3, ZNF773, MTO1, MCFD2, MYLK3, RP11-153M7.3, SHISA9, OR11A1, HACD4, SCART1, FMO5, ZNF200, CLEC2D, ZNF483, PFN1P2, AAK1, VPS13C, GPATCH2L, GSG1, ICA1L, ZNF793
